Organism: Homo sapiens
Source: Enrichr library CellMarker Augmented 2021
Set type: marker genes of a cell type
Resource: http://biocc.hrbmu.edu.cn/CellMarker/

Genes (16):
ACTA2, MME, CD44, ITGB1, ANPEP, CSPG4, SMN1, DLK1, PDGFRA, PDGFA, MCAM, ALCAM, PDGFRB, ENG, THY1, NT5E

Set: Pericyte:Undefined
